# ZFP69 (ZFP69 zinc finger protein)

Organism: Homo sapiens
Source: ChEA3 tissue library, other lower GI
Content: genes co-expressed with the factor in samples of this tissue

Co-expressed genes (300):
GTF2A1, CCNJ, ZBTB6, NXT2, RP3-468K18.6, AC008914.1, ZBTB33, PURB, FAM76B, TIGD7, AC069282.6, TAS2R20, MTX3, CTD-2623N2.3, BBS10, CATSPERE, GNPDA2, RP13-210D15.8, SYNCRIP, TRAPPC6B, ETAA1, CALM2P2, RNF146, ZNF624, TMEM263,
ZNF354C, TRIM60P18, NFYB, ZNF770, RANBP6, BMI1, MANEA, DDX6, RP11-526D8.11, IMPACT, CTD-2561J22.2, DSCC1, VN1R83P, ZFP2, ZNF449, CBFB, NEDD1, EFCAB7, QKI, ZFP1, POLI, GOLT1B, FOXD4L5, AACSP1, IPO7,
ZBTB26, TAF5, FAM199X, BCLAF1, SFPQ, CTC-493P15.2, CGGBP1, DCAF17, VPS26A, TRUB1, ATG4C, IFT80, DIMT1, OSTCP1, RP11-611L7.2, FBXO11, ZNF25, TUBE1, C18orf54, SPCS3, FGFR1OP2, TRMT13, MBLAC2, BNIP3P17, RP11-724O16.1,
PDE6C, EPM2AIP1, LIN9, VN1R81P, TRAPPC13, CTD-2062F14.2, LYSMD3, ZDHHC17, ELOCP19, RP11-686D22.3, ERI1, RAD23B, IGIP, GTF2H2C_2, OCLM, FMR1, PCNP, CHIC1, SLC25A36, ZNF146, ZNF670, RP11-562I5.1, ABCE1, ZXDB, RWDD4,
ZNF107, NUFIP2, RP4-800G7.3, ERGIC2, RP11-110I1.5, CCDC82, CBR4, RIMOC1, SGPP1, RP11-255H23.5, ZHX1, SOCS4, ZNF572, ZNF92, SMARCAD1, ALG6, PRPS1P2, SLC22A16, CTAGE7P, RP11-397J20.1, ZNF726, MYSM1, RP11-210N13.1, SMIM13, PPP1CB,
GOLGA8J, TRNT1, LRRC39, TTC14, AC008746.5, RBAK, TMEM123, ZNF182, POT1, PDIK1L, YAP1, ZNF878, AP1S2, SET, GPR180, EIF3EP1, GABPA, RPE, ABCA11P, ZRANB2, ZNF117, STAM2, RB1, RP11-562I5.2, PAX6,
MIS12, CARNMT1, MICU2, UHMK1, TMEM167A, NOXRED1, GOPC, SLC36A4, SLC25A40, LZTFL1, DCUN1D4, UBA5, ACTR2, TMX3, EIF4EP1, RFXAP, INTS2, TRPC1, IKZF5, SCOC, RP11-242D8.2, RP3-382I10.7, HAUS6, BMS1P16, UBA3,
RP11-258C19.4, WDR5B, B3GALNT1, RP11-603J24.9, JMY, AC007000.10, WDR35, NDFIP1, PEX3, LRRC70, DCD, FCF1P2, FAM8A1, RP11-517P14.7, DCK, RCOR3, RCHY1, TMED10, TAF1A, SUV39H2, ARL13A, ZFP28, PATE2, TLCD4-RWDD3, FKTN,
SPIN3, SMIM17, MAK16, RBM45, WDR75, CEP85L, ZNF24, SPATA2P1, RP11-586E1.1, MYBL1, CDC42, RP1-7G5.5, SRSF10, CCDC117, MSL2, ERVFRD-3, ARL6, RNF139, BORA, PP2D1, ACSBG2, FAR1, LONRF1, SPATA31H1, ELMOD2,
TAS2R14, TRIM23, RP11-30L15.4, TFB2M, CNOT6, PTAR1, MTFR1, VAMP4, FAM13B, YWHAZP4, RP11-573M3.3, RP11-678L1.1, PPP2R5E, ZNF781, PHF6, BCAS2, RP11-488L18.4, POGLUT1, SAR1A, CRYZP1, ATAD1, RBBP9, ZBTB1, MARCHF5, SLC30A9,
CTA-246H3.11, GLYAT, COPS2, ANKRD13C, SLC68A2P, ZNF326, LIG4, PMP2, RP11-797H7.1, SIRT1, GXYLT1, MBTD1, ORMDL1, UFM1, BIVM, RP11-478C6.6, RAB5A, CNEP1R1, RANP4, RBM18, LARP4, ZNF181, TRMT1L, ZNF300, RP11-458F8.1,
TRIM33, RBMS1, PRPF40A, HECTD2, AC079753.4, XPO1, ZFP69B, SYCP2, UBE2D1, PRKAR1A, ZNF510, MIER1, C4orf46, NHS, BPNT2, CAPZA1, RAB11FIP2, UBE2K, ARPP19, IMPG1, ZBED8, RP11-382D8.3, RP11-64D22.1, CPNE3, UBE2Q2
